# TNFSF9

Organism: Homo sapiens
Source: Harmonizome dataset Pathway Commons Protein-Protein Interactions
Set type: interacting protein
Association: protein-protein associations from low-throughput or high-throughput protein-protein interaction data
Measurement: association by data aggregation

tumor necrosis factor (ligand) superfamily, member 9. The protein encoded by this gene is a cytokine that belongs to the tumor necrosis factor (TNF) ligand family. This transmembrane cytokine is a bidirectional signal transducer that acts as a ligand for TNFRSF9/4-1BB, which is a costimulatory receptor molecule in T lymphocytes. This cytokine and its receptor are involved in the antigen presentation process and in the generation of cytotoxic T cells. The receptor TNFRSF9/4-1BB is absent from resting T lymphocytes but rapidly expressed upon antigenic stimulation. The ligand encoded by this gene, TNFSF9/4-1BBL, has been shown to reactivate anergic T lymphocytes in addition to promoting T lymphocyte proliferation. This cytokine has also been shown to be required for the optimal CD8 responses in CD8 T cells. This cytokine is expressed in carcinoma cell lines, and is thought to be involved in T cell-tumor cell interaction.[provided by RefSeq, Oct 2008] (NCBI Entrez Gene Database, 8744)

Genes (7):
- TLR4 (toll like receptor 4)
- UBC (ubiquitin C)
- TRAF2 (TNF receptor associated factor 2)
- TNFRSF9 (TNF receptor superfamily member 9)
- IRAK2 (interleukin 1 receptor associated kinase 2)
- TRAF1 (TNF receptor associated factor 1)
- TIRAP (TIR domain containing adaptor protein)

Link: http://www.ncbi.nlm.nih.gov/gene/8744
